Structure: vulB2 posterior
Species: Caenorhabditis elegans
Database: WormBase anatomy annotations
Description: Hermaphrodite vulva
Identifier: WBbt:0004435
Parent terms: is a vulB2

Genes expressed here (2):
- mab-5 (Homeobox protein mab-5): WBPaper00001798
- nhr-57 (Nuclear hormone receptor family member nhr-57): WBPaper00056812
